Meloidogyne incognita: curated Gene Ontology annotations
Source: UniProt-GOA
Evidence codes: IPI physical interaction

protein binding (molecular function, GO:0005515)
- 16D10 (CLAVATA3/ESR (CLE)-related protein 16D10): enables, IPI with UniProtKB:O81316 PMID:16673933; enables, IPI with UniProtKB:Q9S7H5 PMID:16673933; enables, IPI with UniProtKB:Q1AHE4 PMID:16673933
